MYT1 (myelin transcription factor 1)
Homo sapiens, ChEA3 tissue library, prostate

Content: genes co-expressed with the factor in samples of this tissue

Co-expressed genes (300):
EPPK1, CYFIP2, OACYLP, RIMBP2, GHRHR, RP11-12A20.4, RGPD3, GOT2P1, GRID2, FSCN2, BRSK2, RP11-549A6.1, DCST2, AC011330.5, RP11-546M4.1, TMEM63C, SCAMP5, PLCB4, ATP8A2P1, CAMK2B, GYG2, B4GALNT4, LNX1, ABCA2, ACP4,
EPB41L4B, FAM27E3, DPP3P2, MYRIP, DLG3, RAB39B, ANKRD30A, PLEKHB1, AC026348.1, GRIPAP1, TGM3, PGC, RP11-758N13.3, RP11-810K23.10, CTC-471F3.5, SMARCE1, NKX2-2, PPP1R12BP2, SETP21, TRAPPC9, BRD8, SEPTIN5, ZIK1, EHD3, TBC1D9B,
KIF1A, LRSAM1, ZNF30, MIMS2, TMEM161BP1, PROM2, STX16-NPEPL1, GASK1B, EIF1AY, COG1, GRB10, CPS1, SPIN3, NIPSNAP3A, AIDA, CPNE3, PRKD1, CFAP53, GUSBP9, ERLIN2, ZNF792, PRAC1, PMS2, C20orf96, MYH10,
KDM6A, RPL23AP63, ZNF772, TBX1, TIGD7, TTLL6, CLCN3, CYCSP24, HERC2P2, ACTR8, RP11-228M15.1, ZMYND8, RETREG1, AR, RNF138P1, SNAPC4, RGS11, STRBP, CTD-3138B18.4, ST13, PRUNE2, NFRKB, EME2, PMS2P3, CAPN13,
TP53INP1, HDHD2, RAB26, ACTG1P3, FYB2, BRD3, MACIR, RCC2P6, RP11-690C23.4, MOAP1, SRCIN1, UBFD1, SS18L1, NONO, ZNF84, DIRAS1, DLG5, RBMY2WP, FAN1, RP11-1212A22.4, ANKRD24, LRP5L, CYB5D2, CAPRIN2, NUP93,
LMX1B, BROX, PMS2CL, NAP1L2, ADGRL1, PHGR1, RP11-195E2.1, C9orf43, KSR2, FOLH1, FOXB2, APH1B, BCOR, ZIC2, MANEA, SPATA20, PCDHGB1, TAF7, APLP1, STRCP1, CXXC1, ZNF658B, LRGUK, GDI1, CASKIN1,
SEPTIN3, PPP2R2C, AC009947.2, RAB6B, F5, BARD1, RMND5A, GABRB3, ADGRF5, WDR88, C16orf96, FBXL17, OFD1P9Y, PIK3R2, MMP16, USP9Y, TANC1, MTERF2, PCYOX1L, TTC3P1, C19orf18, RP11-1415C14.3, RNF148, GUCY1A1, NETO1,
MCCC1, CBX8, FRG1BP, UBQLN2, USP54, ACAT1, TAF9B, EEF1A2, RP11-98J23.2, RP5-1022E24.6, UFL1, MAOA, PPFIA2, HACL1, RTN3, GPSM1, SH3GLB2, RBBP8NL, AGAP12P, KIF3A, REREP2Y, DRC4, TMEM59L, PLXNB3, RAB3A,
ARVCF, TRGV9, OFD1P10Y, ZNF343, RPS4Y1, FECH, RPIAP1, DDC, SNRPN, SERF1B, TARS3, OVOL2, RNF34, PCNT, ISX, IQCE, RELCH, DYRK1B, HOXB13, TMPRSS6, OGDHL, AL513412.1, UPRT, HOXC6, EDA,
FBXW11P1, DDX42, MYO6, PRPF39, CPSF6, SESN3, IP6K2, VPS26B, NCAM2, STEAP1, DCTN4, PLPPR2, NALF2, ATP7A, RPL6, GDPD1, MTND4P20, ZFY, AC093838.4, TTLL1, ARHGAP6, CSMD1, SVIP, RP11-1280N14.3, NEK4,
OXCT1, SYNGAP1, SULT4A1, VHL, MAPRE3, MYADML2, BTNL9, BTAF1, DPYSL4, PLGRKT, PRPF40B, UBE2E1, DGKQ, BDP1, VPS13A, PCMTD2, CAMKK1, TTC21B, B3GAT1, TUBB4A, ABCC8, APPL2, INTS8, PCSK6, XPC,
RPL7P16, LRRC56, RPSAP1, C1QTNF3-AMACR, CDK20, ATP6V1A, SLC25A14, CEP295, ZNF606, RP11-496H1.1, ZFP28, SESN1, PCDH11Y, ITPRID2, DPYSL5, ASMTL, SLC44A1, RP11-12A20.13, CEP131, RPL9P29, NIPSNAP1, BBS4, RP11-40A7.2, CBS, DEAF1
